Organism: Danio rerio
Source: Alliance of Genome Resources disease annotations
Evidence codes: IEA electronic annotation

Associated genes (1):
- tbc1d20 (TBC1 domain family, member 20): implicated via orthology, IEA based on TBC1D20 (Hsa), Tbc1d20 (Mmu)

Disease: Warburg micro syndrome 4
A Warburg micro syndrome that has material basis in autosomal recessive inheritance of homozygous or compound heterozygous mutation in the TBC1D20 gene on chromosome 20p13.
Identifier: DOID:0110719
Synonyms: micro syndrome 4; WARBM4
Parent terms: is a Warburg micro syndrome
